GO term: lytic vacuole
Species: Xenopus laevis
Database: Gene Ontology annotations
Description: A vacuole that is maintained at an acidic pH and which contains degradative enzymes, including a wide variety of acid hydrolases.
Identifier: GO:0000323
Parent terms: is a vacuole
Child terms with annotated genes: lysosome (278); lytic vacuole membrane (177)
Aspect: cellular component
Evidence codes: IEA electronic annotation

Genes annotated directly (2):
- abcc13.L (ATP binding cassette subfamily C member 13 L homeolog): located in, IEA
- abcc6.L (ATP binding cassette subfamily C member 6 L homeolog): located in, IEA

Further genes annotated to more specific terms (280):
abca2.L, abca5.L, abcb6.L, abcb9.L, abhd6.L, abhd6.S, acp2.S, ada.S, ank3.L, ap5m1.L, arl10b.L, arl8b.L, arl8b.S, arrdc3.L, arrdc3.S, arsa.2.L, arsa.S, arsg.L, arsk.L, asah1.L, atp13a2.L, atp6ap2.L, atp6ap2.S, bace1.L, bace1.S,
borcs5.L, borcs7.S, borcs8.S, bri3.L, cd63.L, cd63.S, cdip1.L, chid1.L, clcn3.L, clcn3.S, cln3.L, cln5.L, cpq.L, ctbs.L, ctbs.S, ctns.L, ctsd.S, ctso.L, cxcr4.L, cxcr4.S, dnase2.L, dram1.L, epdr1.L, faslg.L, faslg.S,
flcn.S, fnbp1.L, fnip1.S, fnip2.L, fnip2.S, fuca1.L, fuca1.S, galc.L, galns.L, gba1.L, gla.S, glb1l.L, glmp.L, glmp.S, gns.L, gns.S, gpr137b.L, gpr137c.L, gpr137c.S, gpr143.L, gpr143.S, gusb.L, gusb.S, has2.L, has2.S,
hexb.L, ids.L, ifi30.L, ifi30.S, kcmf1.L, kcnk6.L, kcnk6.S, kics2.L, kics2.S, klhl22.L, klhl22.S, kxd1.L, lamp1.L, lamp1.S, lamp2.L, lamp2.S, lamtor1.S, lamtor2.L, lamtor2.S, lamtor3.L, lamtor3l.L, lamtor4.S, lamtor5.S, laptm4b.L, laptm4b.S,
ldlr.L, litaf.L, litaf.S, litafd.L, litafd.S, lmbrd1.L, lrrc8a.L, lrrc8a.S, lrrc8c.L, lrrc8d.L, lrrc8d.S, lrrc8e.L, m6pr.L, manba.L, mapkap1.L, mapkap1.S, marchf2.S, marchf3.S, marchf8.L, marchf8.S, mcrs1.L, mcrs1.S, meak7.L, mfsd1.L, mfsd8.L,
MGC75872.S, mtor.L, naaa.L, naaal.L, naga.L, naga.S, nbr1.L, nbr1.S, ncoa4.S, neu1.L, nprl3.L, nsg1.L, nsg1.S, p2rx4.L, pcsk9.L, pcsk9.S, pcyox1.L, pip4k2a.L, pip4k2a.S, pip4p1.L, pip4p1.S, pip4p2.L, pip4p2.S, pld3.L, pld3.S,
plekhf1.S, plekhm1.S, plekhm2.S, ppt1.L, ppt1.S, ppt2.L, ppt2l.L, prcp.L, prcp.S, psap.L, psap.S, rab12.L, rab12.S, rab30.L, rab30.S, rab39b.L, rab39b.S, rab7a.L, rab7a.S, rab7b.L, rab7b.S, rb1cc1.L, rb1cc1.S, rheb.L, rheb.S,
rnaset2.L, rnf13.L, rnf13.S, rnf152.L, rnf152.S, rnf167.L, rnf167.S, rptor.L, rraga.L, rraga.S, rragc.S, rragd.L, rragd.S, sar1a.L, sar1a.S, sar1b.L, scarb2.L, scarb2.S, sec13.L, sec13.S, seh1l.L, seh1l.S, sftpb.L, slc11a1.L, slc11a2.L,
slc12a9.L, slc15a4.L, slc15a4.S, slc17a5.L, slc17a5.S, slc17a9.L, slc17a9.S, slc2a6.L, slc30a2.L, slc30a2.S, slc30a3.L, slc30a4.L, slc30a4.S, slc36a4.L, slc37a3.L, slc38a7.L, slc38a9.L, slc38a9.S, slc39a14.L, slc39a14.S, slc46a3.L, slc48a1.L, slc48a1.S, slc49a4.L, slc49a4.S,
slc66a1.L, slc66a1l.L, slc66a1l.S, smpd1.L, snx16.L, snx16.S, sort1.S, spag9.S, spns1.L, spns1.S, sppl2b.S, sqstm1.L, syt7.L, tab2.L, tab2.S, tbc1d7.L, tial1.L, tial1.S, tm6sf1.L, tmem106b.L, tmem106b.S, tmem192.L, tmem45b.S, tmem59.L, tmem59.S,
tmem9b.L, tmem9b.S, tpcn1.L, tpcn2.L, tpp1.L, trim23.L, trim23.S, tsc2.L, tspan1.L, tspan1.S, uvrag.L, uvrag.S, vamp7.L, vamp7.S, vopp1.L, vopp1.S, vps16.S, vps18.S, vps33a.L, vps33a.S, vps33b.L, vps41.S, wdr24.L, wdr45b.L, wdr45b.S,
XB5947741.L, znrf1.L, znrf1.S, znrf2.L, znrf2.S
